Organism: Rattus norvegicus
Source: Gene Ontology annotations
Aspect: biological process
Evidence codes: IEA electronic annotation; ISO sequence orthology; ISS sequence or structural similarity

Genes annotated directly (3):
- Arl6 (ARF like GTPase 6): acts upstream of or within, ISO
- Rilpl2 (Rab interacting lysosomal protein-like 2): involved in, ISS; IEA; ISO
- Rilpl1 (Rab interacting lysosomal protein-like 1): involved in, ISS; ISO

GO term: protein transport from ciliary membrane to plasma membrane
The directed movement of protein from ciliary membrane to plasma membrane.
Identifier: GO:1903445
Parent terms: is a protein transport within lipid bilayer; is a establishment of protein localization to plasma membrane; is a protein localization to plasma membrane
